Phenotype: muscle cell of abdominal 7 lateral transverse muscle 2
Species: Drosophila melanogaster
Database: FlyBase phenotype annotations (phenotypic class, or the anatomical structure affected)
Description: Any muscle cell (FBbt:00005074) that is part of some abdominal 7 lateral transverse muscle 2 (FBbt:00058748).
Identifier: FBbt:00000947
Synonyms: A7 LT2 cell
Parent terms: is a muscle cell of A1-7 lateral transverse muscle 2; is a abdominal 7 lateral transverse muscle cell; part of abdominal 7 lateral transverse muscle 2

Genes whose perturbation gives this phenotype (4):
- ap (apterous): ap<P44> PMID:1524829; ap<hs.PB> PMID:1524829
- Dr (Drop): Dr<Δ68> PMID:9486795
- drl (derailed): drl<R343> PMID:8787750; drl<R300> PMID:8787750
- insc (inscuteable): insc<P8> PMID:7615665
